# autosomal dominant nonsyndromic deafness 68

Organism: Xenopus tropicalis
Source: Alliance of Genome Resources disease annotations
Evidence codes: IEA electronic annotation

An autosomal dominant nonsyndromic deafness that has material basis in mutation in the HOMER2 gene on chromosome 15q25.

Associated genes (1):
- homer2 (homer scaffold protein 2): implicated via orthology, IEA based on HOMER2 (Hsa)

Identifier: DOID:0110589
Synonyms: autosomal dominant deafness 68; AUTOSOMAL DOMINANT NONSYNDROMIC HEARING LOSS 68; DFNA68; HOMER2-related condition
Parent terms: is a autosomal dominant nonsyndromic deafness
